Disease: keratosis follicularis
Species: Xenopus tropicalis
Database: Alliance of Genome Resources disease annotations
Description: An autosomal dominantly inherited skin disorder characterized by warty malodorous papules that coalesce into plaques. It is caused by mutations in the ATP2A2 gene encoding SERCA2 protein, one of the SARCOPLASMIC RETICULUM CALCIUM-TRANSPORTING ATPASES. The condition is similar, clinically and histologically, to BENIGN FAMILIAL PEMPHIGUS, another autosomal dominant skin disorder. Both diseases have defective calcium pumps (CALCIUM-TRANSPORTING ATPASES) and unstable desmosomal adhesion junctions (DESMOSOMES) between KERATINOCYTES.
Identifier: DOID:2734
Synonyms: acantholytic dyskeratotic epidermal nevi; Acantholytic Dyskeratotic Epidermal Nevus; DAR; Darier's Disease; Darier disease; Dariers Disease
Parent terms: is a keratosis; is a Genetic Skin Diseases
Child terms with annotated genes: keratosis follicularis spinulosa decalvans (2)
Evidence codes: IEA electronic annotation

Associated genes (3):
- anxa1 (annexin A1 gene 1): marker via orthology, IEA based on ANXA1 (Hsa)
- anxa1.3 (annexin A1 gene 3): marker via orthology, IEA based on ANXA1 (Hsa)
- atp2a2 (ATPase, Ca++ transporting, cardiac muscle, slow twitch 2): implicated via orthology, IEA based on ATP2A2 (Hsa), Atp2a2 (Mmu)

Further genes annotated to more specific terms (2):
mbtps2, gnpnat1
